Therapeutic Target Database, literature-reported target

Drugs by highest clinical status
Investigative: ISIS 133244; ISIS 133245; ISIS 133207; ISIS 133206; ISIS 133208; ISIS 133242; ISIS 133211; ISIS 133243

Function: The highest relative activity is toward ERK1. Dual specificity protein phosphatase; active with phosphotyrosine, phosphoserine and phosphothreonine residues.
EC number: EC 3.1.3.16
Class: mRNA target
Synonyms: VH3 (mRNA); Dual specificity protein phosphatase hVH3 (mRNA); Dual specificity protein phosphatase 5 (mRNA)
Gene: DUSP5
Target: DUSP5 messenger RNA (DUSP5 mRNA)
